XY type gonadal dysgenesis-associated anomalies syndrome
Homo sapiens, Orphanet rare diseases and associated genes

A rare syndrome with 46,XY difference of sex development characterized by mild developmental delay and streak gonads associated with short stature, cardiac, renal, musculoskeletal, and ectodermal abnormalities (the latter including scalp defects and unusual hair whorls), and dysmorphic facial features (such as preauricular pits, short columella, and small nares). There have been no further descriptions in the literature since 1980.

Identifier: ORPHA:1770
Parent terms: is a Syndrome with 46,XY difference of sex development; is a Syndrome with difference of sex development of gynecological interest; is a Rare disorder potentially indicated for kidney transplant

Associated genes (1):
- PPP2R3C (protein phosphatase 2 regulatory subunit B''gamma): disease-causing germline mutation(s), PMID:34750818
